Organism: Homo sapiens
Source: Gene Ontology annotations
Aspect: biological process
Evidence codes: IDA direct assay

Genes annotated directly (4):
- IAPP (islet amyloid polypeptide): involved in, IDA PMID:35324283
- CALCR (calcitonin receptor): involved in, IDA PMID:35324283
- RAMP2 (receptor activity modifying protein 2): involved in, IDA PMID:35324283
- CALCA (calcitonin related polypeptide alpha): involved in, IDA PMID:35324283

GO term: amylin receptor 2 signaling pathway
The series of molecular signals initiated by an extracellular amylin, or another ligand, combining with an amylin receptor 2 (AMY2), a G protein-coupled receptor complex, on the surface of the target cell. The AMY2 signaling pathway can also be initiated by adrenomedullin (AM/ADM).
Identifier: GO:0150060
Synonyms: AMY2 signaling pathway
Parent terms: is a amylin receptor signaling pathway
